Phenotype: Migraine
Species: Homo sapiens
Database: Human Phenotype Ontology gene annotations
Description: Migraine is a chronic neurological disorder characterized by episodic attacks of headache and associated symptoms.
Identifier: HP:0002076
Synonyms: Intermittent migraine headaches; Migraine headache; Migraine headaches
Parent terms: is a Headache
Child terms with annotated genes: Migraine with aura (12); Migraine without aura (8)

Genes with this phenotype in their diseases (157):
- ACSF3 (acyl-CoA synthetase family member 3): Combined malonic and methylmalonic acidemia (ORPHA:289504, occasional)
- ACVRL1: telangiectasia, hereditary hemorrhagic, type 2 (OMIM:600376); Hereditary hemorrhagic telangiectasia (ORPHA:774, frequent)
- ADA2: Sneddon syndrome (ORPHA:820, very frequent)
- ADAMTS3: hennekam lymphangiectasia-lymphedema syndrome 3 (OMIM:618154, 1/2)
- ADAMTSL1: Microcephaly-facial dysmorphism-ocular anomalies-multiple congenital anomalies syndrome (ORPHA:521445, frequent)
- AIP: Acromegaly (ORPHA:963, frequent)
- ALPK1: retinal dystrophy, optic nerve edema, splenomegaly, anhidrosis, and migraine headache syndrome (OMIM:614979, 6/14)
- AMACR: alpha-methylacyl-CoA racemase deficiency (OMIM:614307, 1/1); Congenital bile acid synthesis defect type 4 (ORPHA:79095, occasional)
- ANO1 (anoctamin 1): moyamoya disease 7 (OMIM:620687)
- APP: ABeta amyloidosis, Italian type (ORPHA:324713, very frequent); ABetaL34V amyloidosis (ORPHA:324703, frequent)
- ATM: Familial colorectal cancer Type X (ORPHA:440437, frequent)
- ATP1A2: migraine, familial hemiplegic, 2 (OMIM:602481, 8/8)
- BMPR1A: Familial colorectal cancer Type X (ORPHA:440437, frequent)
- BRCA2: Familial colorectal cancer Type X (ORPHA:440437, frequent)
- C4A: Behçet disease (ORPHA:117, very frequent)
- CACNA1A (calcium voltage-gated channel subunit alpha1 A): episodic ataxia type 2 (OMIM:108500); Familial paroxysmal ataxia (ORPHA:97, frequent); Benign paroxysmal torticollis of infancy (ORPHA:71518, frequent); 1 more
- CALR (calreticulin): Essential thrombocythemia (ORPHA:3318, frequent)
- CCR1: Behçet disease (ORPHA:117, very frequent)
- CHEK2: Familial colorectal cancer Type X (ORPHA:440437, frequent)
- CLTRN: Hartnup disease (ORPHA:2116, very frequent)
- COL4A1: brain small vessel disease 1 with or without ocular anomalies (OMIM:175780)
- COL5A1: Multifocal Fibromuscular Dysplasia (OMIM:619329, 5/6)
- COPB1: Baralle-Macken syndrome (OMIM:619255, 1/6)
- CSNK1D: advanced sleep phase syndrome 2 (OMIM:615224, 20/20)
- CST3: autosomal dominant adult-onset leukodystrophy without amyloid angiopathy (OMIM:621214, 10/15)
- CTSA: brain small vessel disease 6 with leukoencephalopathy (OMIM:621394, 1/1)
- CTSH: Narcolepsy type 1 (ORPHA:2073, occasional)
- DNM1L: Autosomal dominant optic atrophy, classic form (ORPHA:98673, very rare)
- ENG (endoglin): telangiectasia, hereditary hemorrhagic, type 1 (OMIM:187300, 20/49); Hereditary hemorrhagic telangiectasia (ORPHA:774, frequent)
- EPCAM: Lynch syndrome (ORPHA:144, frequent)
- ERAP1: Behçet disease (ORPHA:117, very frequent)
- FAS: Behçet disease (ORPHA:117, very frequent)
- FGFR2: Saethre-Chotzen syndrome (ORPHA:794, occasional)
- FGFR3: Saethre-Chotzen syndrome (ORPHA:794, occasional); Crouzon syndrome-acanthosis nigricans syndrome (ORPHA:93262, occasional)
- FRMD5: neurodevelopmental disorder with eye movement abnormalities and ataxia (OMIM:620094, 1/8)
- GABRG2: Self-limited epilepsy with centrotemporal spikes (ORPHA:1945, occasional)
- GATA2 (GATA binding protein 2): GATA2 deficiency spectrum (ORPHA:228423, frequent)
- GDF2: Hereditary hemorrhagic telangiectasia (ORPHA:774, frequent)
- GP1BA: Bernard-Soulier syndrome (ORPHA:274, very rare)
- GP1BB: Bernard-Soulier syndrome (ORPHA:274, very rare)
- GP9: Bernard-Soulier syndrome (ORPHA:274, very rare)
- GPR101 (G protein-coupled receptor 101): Acromegaly (ORPHA:963, frequent)
- GRIN2A: Self-limited epilepsy with centrotemporal spikes (ORPHA:1945, occasional)
- GUK1: mitochondrial DNA depletion syndrome-21 (OMIM:621071, 1/3)
- HCRT: Narcolepsy type 1 (ORPHA:2073, occasional)
- HLA-B: Takayasu arteritis (ORPHA:3287, frequent); Behçet disease (ORPHA:117, very frequent)
- HLA-DQB1: Narcolepsy type 1 (ORPHA:2073, occasional)
- HLA-DRB1: Narcolepsy type 1 (ORPHA:2073, occasional)
- HTR1A (5-hydroxytryptamine receptor 1A): menstrual cycle-dependent periodic fever (OMIM:614674)
- IFNGR1: Behçet disease (ORPHA:117, very frequent)
- IL10: Behçet disease (ORPHA:117, very frequent)
- IL12A: Behçet disease (ORPHA:117, very frequent)
- IL12A-AS1: Behçet disease (ORPHA:117, very frequent)
- IL12B: Takayasu arteritis (ORPHA:3287, frequent)
- IL23R: Behçet disease (ORPHA:117, very frequent)
- JAG1: Charcot-Marie-Tooth disease, axonal, Type 2HH (OMIM:619574, 1/8)
- JAK2: Essential thrombocythemia (ORPHA:3318, frequent)
- JPH1: congenital myopathy 25 (OMIM:620964, 1/1)
- KCNA1: Paroxysmal kinesigenic dyskinesia (ORPHA:98809, occasional)
- KCNJ10: Paroxysmal kinesigenic dyskinesia (ORPHA:98809, occasional)
- KLRC4: Behçet disease (ORPHA:117, very frequent)
- KRAS: Lynch syndrome (ORPHA:144, frequent)
- LGI1: Epilepsy with auditory features (ORPHA:101046, very rare)
- LRRC7: autosomal dominant intellectual developmental disorder 77 (OMIM:621415, 2/2)
- MEFV: Behçet disease (ORPHA:117, very frequent)
- MICAL1: Epilepsy with auditory features (ORPHA:101046, very rare)
- MLH1: Lynch syndrome (ORPHA:144, frequent)
- MLX (MAX dimerization protein MLX): Takayasu arteritis (ORPHA:3287, frequent)
- MOG: Narcolepsy type 1 (ORPHA:2073, occasional)
- MPL: Essential thrombocythemia (ORPHA:3318, frequent)
- MRPL39: combined oxidative phosphorylation deficiency 59 (OMIM:620646, 1/3)
- MSH2: Lynch syndrome (ORPHA:144, frequent)
- MSH6: Lynch syndrome (ORPHA:144, frequent)
- MT-CO1: MELAS (ORPHA:550, very frequent); MELAS syndrome (OMIM:540000)
- MT-CO2: MELAS (ORPHA:550, very frequent); MELAS syndrome (OMIM:540000)
- MT-CO3: MELAS (ORPHA:550, very frequent); MELAS syndrome (OMIM:540000)
- MT-CYB (mitochondrially encoded cytochrome b): MELAS syndrome (OMIM:540000)
- MT-ND1: MELAS (ORPHA:550, very frequent); MELAS syndrome (OMIM:540000)
- MT-ND4: MELAS (ORPHA:550, very frequent)
- MT-ND5: MELAS (ORPHA:550, very frequent); MELAS syndrome (OMIM:540000)
- MT-ND6: MELAS (ORPHA:550, very frequent); MELAS syndrome (OMIM:540000)
- MT-TC (mitochondrially encoded tRNA cysteine): MELAS syndrome (OMIM:540000)
- MT-TF: MELAS (ORPHA:550, very frequent); MELAS syndrome (OMIM:540000)
- MT-TH: MELAS (ORPHA:550, very frequent); MELAS syndrome (OMIM:540000)
- MT-TK (mitochondrially encoded tRNA lysine): MELAS syndrome (OMIM:540000)
- MT-TL1: MELAS (ORPHA:550, very frequent); MELAS syndrome (OMIM:540000)
- MT-TL2: MELAS syndrome (OMIM:540000)
- MT-TQ: MELAS (ORPHA:550, very frequent); MELAS syndrome (OMIM:540000)
- MT-TS1: MELAS (ORPHA:550, very frequent); MELAS syndrome (OMIM:540000)
- MT-TS2: MELAS (ORPHA:550, very frequent); MELAS syndrome (OMIM:540000)
- MT-TV: MELAS syndrome (OMIM:540000)
- MT-TW (mitochondrially encoded tRNA tryptophan): MELAS (ORPHA:550, very frequent); MELAS syndrome (OMIM:540000)
- MUTYH: Familial colorectal cancer Type X (ORPHA:440437, frequent)
- MVK: Hyperimmunoglobulinemia D with periodic fever (ORPHA:343, frequent)
- MYD88: Waldenström macroglobulinemia (ORPHA:33226, occasional)
- MYORG: basal ganglia calcification, idiopathic, 7, autosomal recessive (OMIM:618317, 2/12)
- NAA60: basal ganglia calcification, idiopathic, 9, autosomal recessive (OMIM:620786, 3/10)
- NDP: Norrie disease (ORPHA:649, occasional)
- NF1: 17q11 microdeletion syndrome (ORPHA:97685, frequent)
- NFIX: Malan overgrowth syndrome (ORPHA:420179, occasional)
- NLRP3 (NLR family pyrin domain containing 3): CINCA syndrome (ORPHA:1451, very frequent)
- NOP56: Spinocerebellar ataxia type 36 (ORPHA:276198, very rare)
- NOTCH3: cerebral arteriopathy, autosomal dominant, with subcortical infarcts and leukoencephalopathy, type 1 (OMIM:125310, 6/9); CADASIL (ORPHA:136, frequent); autosomal recessive cerebral arteriopathy with subcortical infarcts and leukoencephalopathy 1 (OMIM:621295, 2/2)
- NPAT: Familial colorectal cancer Type X (ORPHA:440437, frequent)
- OPA1: Autosomal dominant optic atrophy, classic form (ORPHA:98673, very rare); Autosomal dominant optic atrophy plus syndrome (ORPHA:1215, very rare)
- P2RY11: Narcolepsy type 1 (ORPHA:2073, occasional)
- PDGFB: basal ganglia calcification, idiopathic, 5 (OMIM:615483, 7/31)
- PDGFRB: basal ganglia calcification, idiopathic, 4 (OMIM:615007, 3/13)
- PEX11B: peroxisome biogenesis disorder 14B (OMIM:614920, 1/1)
- PGK1: Glycogen storage disease due to phosphoglycerate kinase 1 deficiency (ORPHA:713, frequent); glycogen storage disease due to phosphoglycerate kinase 1 deficiency (OMIM:300653)
- PIK3CA: Lynch syndrome (ORPHA:144, frequent)
- PLAAT3 (phospholipase A and acyltransferase 3): lipodystrophy, familial partial, type 9 (OMIM:620683, 1/7)
- PMS1: Lynch syndrome (ORPHA:144, frequent)
- PMS2: Lynch syndrome (ORPHA:144, frequent)
- POLD1: Familial colorectal cancer Type X (ORPHA:440437, frequent)
- POLE: Familial colorectal cancer Type X (ORPHA:440437, frequent)
- POLG: Autosomal dominant progressive external ophthalmoplegia (ORPHA:254892, very rare); Spinocerebellar ataxia with epilepsy (ORPHA:254881, frequent); Sensory ataxic neuropathy-dysarthria-ophthalmoparesis syndrome (ORPHA:70595, occasional); 1 more
- POLG2: Autosomal dominant progressive external ophthalmoplegia (ORPHA:254892, very rare)
- PPIB: Autosomal dominant optic atrophy, classic form (ORPHA:98673, very rare)
- PRORP: combined oxidative phosphorylation deficiency 54 (OMIM:619737, 1/8)
- PRRT2: seizures, benign familial infantile, 2 (OMIM:605751, 6/67); Paroxysmal kinesigenic dyskinesia (ORPHA:98809, occasional)
- RAB3A: Spinocerebellar ataxia 52 (OMIM:621535, 2/2)
- RELN: Epilepsy with auditory features (ORPHA:101046, very rare)
- RNASEH1: Adult-onset chronic progressive external ophthalmoplegia with mitochondrial myopathy (ORPHA:329336, occasional)
- RPS20 (ribosomal protein S20): Familial colorectal cancer Type X (ORPHA:440437, frequent)
- RRM2B: Autosomal dominant progressive external ophthalmoplegia (ORPHA:254892, very rare); Adult-onset chronic progressive external ophthalmoplegia with mitochondrial myopathy (ORPHA:329336, occasional)
- SEMA4A (semaphorin 4A): Familial colorectal cancer Type X (ORPHA:440437, frequent)
- SH2B1: Distal 16p11.2 microdeletion syndrome (ORPHA:261222, occasional)
- SH2B3: Essential thrombocythemia (ORPHA:3318, frequent)
- SLC1A3: Episodic ataxia type 6 (ORPHA:209967, occasional); episodic ataxia type 6 (OMIM:612656)
- SLC25A4: Autosomal dominant progressive external ophthalmoplegia (ORPHA:254892, very rare)
- SLC2A1: childhood onset GLUT1 deficiency syndrome 2 (OMIM:612126, occasional); dystonia 9 (OMIM:601042)
- SLC6A19: Hartnup disease (ORPHA:2116, very frequent)
- SMAD2: Loeys-Dietz syndrome 6 (OMIM:619656, 5/10)
- SMAD3: Aneurysm-osteoarthritis syndrome (ORPHA:284984, frequent); aneurysm-osteoarthritis syndrome (OMIM:613795, 15/30)
- SMAD4: Hereditary hemorrhagic telangiectasia (ORPHA:774, frequent)
- SMARCAL1: Schimke immuno-osseous dysplasia (OMIM:242900, 1/2)
- SMARCB1: Atypical teratoid rhabdoid tumor (ORPHA:99966, frequent)
- SPOP: Nabais Sa-de Vries Syndrome, Type 2 (OMIM:618829, 3/10)
- SQOR: sulfide quinone oxidoreductase deficiency (OMIM:619221, 1/3)
- SRPX2: Self-limited epilepsy with centrotemporal spikes (ORPHA:1945, occasional)
- STARD7: epilepsy, familial adult myoclonic, 2 (OMIM:607876, 42/130)
- STAT4 (signal transducer and activator of transcription 4): Behçet disease (ORPHA:117, very frequent)
- STIM1: Stormorken syndrome (OMIM:185070, 4/6)
- SUFU: basal cell nevus syndrome 2 (OMIM:620343, 1/2)
- TET2: Essential thrombocythemia (ORPHA:3318, frequent)
- TGFBR2 (transforming growth factor beta receptor 2): Lynch syndrome (ORPHA:144, frequent)
- TLR4: Behçet disease (ORPHA:117, very frequent)
- TNFRSF1A: Tumor necrosis factor receptor 1 associated periodic syndrome (ORPHA:32960, occasional)
- TNFSF4: Narcolepsy type 1 (ORPHA:2073, occasional)
- TP53: Essential thrombocythemia (ORPHA:3318, frequent)
- TREX1: retinal vasculopathy with cerebral leukoencephalopathy and systemic manifestations (OMIM:192315, 28/53); Retinal vasculopathy with cerebral leukoencephalopathy and systemic manifestations (ORPHA:247691, frequent)
- TWIST1: Saethre-Chotzen syndrome (ORPHA:794, occasional)
- TWNK: Autosomal dominant progressive external ophthalmoplegia (ORPHA:254892, very rare); Sensory ataxic neuropathy-dysarthria-ophthalmoparesis syndrome (ORPHA:70595, occasional); mitochondrial DNA depletion syndrome 7 (hepatocerebral type) (OMIM:271245); 1 more
- UBAC2: Behçet disease (ORPHA:117, very frequent)
- ZFTA: Ependymoma (ORPHA:251636, frequent)
- ZNF365: Narcolepsy type 1 (ORPHA:2073, occasional)

Further genes annotated to more specific terms (6):
- EDNRA (endothelin receptor type A)
- ESR1 (estrogen receptor 1)
- KCNK18 (potassium two pore domain channel subfamily K member 18)
- LAMB1 (laminin subunit beta 1)
- SCN1A (sodium voltage-gated channel alpha subunit 1)
- TNF (tumor necrosis factor)
